Organism: Mus musculus
Source: miEAA, GO Annotations indirect mature

microRNAs (4):
mmu-miR-15a-5p, mmu-miR-340-5p, mmu-miR-362-5p, mmu-miR-501-5p

microRNA set: phytanate-CoA ligase activity (GO:0050197)
